Organism: Rattus norvegicus
Source: Gene Ontology annotations
Aspect: molecular function
Evidence codes: IEA electronic annotation; ISO sequence orthology

Genes annotated directly (2):
- Cd160 (CD160 molecule): enables, IEA; ISO
- Klrk1: enables, ISO

Further genes annotated to more specific terms (3):
- Klrc1
- Klrc2
- Klrd1

GO term: MHC class Ib receptor activity
Combining with an MHC class Ib protein complex and transmitting the signal from one side of the membrane to the other to initiate a change in cell activity. Class Ib here refers to non-classical class I molecules, such as those of the CD1 or HLA-E gene families.
Identifier: GO:0032394
Parent terms: is a transmembrane signaling receptor activity; is a immune receptor activity
Child terms with annotated genes: inhibitory MHC class Ib receptor activity (2); activating MHC class Ib receptor activity (1)
